MTERF2 (mitochondrial transcription termination factor 2)
Homo sapiens, ChEA3 tissue library, adipose

Content: genes co-expressed with the factor in samples of this tissue

Co-expressed genes (300):
RCBTB2, COA5, ABHD3, SCP2, MRPS25, PLPBP, ETFRF1, HMGN3, ORMDL1, HARS2, DORIP1, MGST1, RNFT1, ZNF540, NDUFA5, PJVK, VPS45, PPCS, ARL6IP5, BORCS7, FBXO3, RNF146, CEPT1, SDHD, TTC32,
ZNF204P, ANAPC16, ERMARD, MTARC2, AK3, LETMD1, PPP6C, ZFAND1, MED7, GNPAT, SCML1, SLC35A1, TMEM126B, ANKRD46, FANCL, PSMC6, NR2C1, CMPK1, CBR4, MFSD8, SRP9, TSPAN3, EMC2, SEPSECS, SLC46A3,
ACTR6, CTC-559E9.6, RWDD3, BDH2, PCMTD2, RNF13, RMDN1, CRBN, OCIAD1, MRPS14, LRRC39, SAXO6, IST1, ACAD11, UBA2, LMBRD1, CRYGS, FAM219B, SUPT7L, LYPLAL1, CAT, SNX5, PON2, ZSCAN16, CCDC121,
PLAAT5, COMMD3, MOAP1, LRRIQ3, RNF14, VDAC3, SUCLA2, PSMA3, UGP2, KRCC1, SLC16A14, ABCA11P, TIA1, TRMT13, VPS29, ISCA1, ANKRD49, ARGLU1, NHLRC3, CREBL2, GLOD4, DCTN6, ZNF706, ARL6IP1, PRDX6,
ATPSCKMT, ZBED8, DCAF8, VAMP3, SLC66A3, AKAP7, ARLN, ZNF181, STX12, TMEM168, SACM1L, TMEM230, DRAM2, SAP18, CAV2, CASD1, CGGBP1, MOCS2, CD46, COPS5, RP11-278C7.1, BCAP31, ZBTB14, RPL22, PARL,
MEAF6, LDHB, EIF2B5, GOLGA8J, PLEKHF2, TTC14, C11orf58, EAPP, PEX2, TSPAN13, MTFR1L, AMY2B, ODR4, UNC50, AK6, FPGT, IFNGR1, ZRANB2, DCUN1D4, TSNAX, MMD, PSMC1, VTI1B, TSPAN6, ZNF449,
TMEM50B, ZSCAN9, ELMOD3, PSMB1, RNF141, COMMD10, ST13, PABIR1, ZNF491, RNF170, UQCRC2, LANCL1, DNAJC8, FAM47E-STBD1, SUCLG2, EIF2B1, BCAS2, PHF10, ZFAND6, GOLGA7, CHMP2B, NUDT12, LAMTOR3, SLC22A3, MIMS2,
NXT2, PAIP1, EBAG9, CD58, SLC25A27, TAF9B, IMMP2L, PHYH, POLR3F, PIGC, BRF2, LPAR6, ARHGAP42, AZI2, RTRAF, MDFIC, SNRNP27, ZNF682, USPL1, HSDL2, RABL3, ANKRD10, CIAO1, NUP54, PPP2R3C,
CDC16, RPP30, BRK1, MIS12, MICU2, FMO4, NIPSNAP2, ATG14, CD164, SUCLG1, REEP5, HADH, CLDND1, METTL14, TTC33, ZNF10, XPA, GPD1, TMEM218, OPTN, CDNF, UBA3, SPATA9, TMEM254, HSDL1,
SBDS, DLD, PPP1CC, BTC, EIF2D, CLK1, PPP2R5A, UFSP2, EEF1AKMT2, LRRC34, ECI2, TTC1, LIG4, DIPK1A, SHLD2, RAB2A, FAM8A1, SMIM7, ITM2B, SKIC8, TSN, C2orf76, PLEKHA8P1, SNX3, SAR1A,
ABHD10, RP11-155G14.5, FAIM, SLC25A26, VIP, HACL1, LYRM1, SKP1, CHMP5, ZDHHC17, IDH3A, POLI, HBP1, RPL7, LRIT3, CREG1, TRAPPC13, OSTM1, TRIM60P18, ZNF83, TMBIM4, NRN1, BANK1, CEBPG, LEPROT,
POLR2K, DDHD2, RTN4, SUB1, THOC1, NPY5R, RIDA, SNX16, METTL18, VAMP7, RFXAP, NGDN, NUDT5, GHITM, ANAPC13, SMIM30, HPF1, GMPR2, FUNDC2, CETN4P, MRFAP1L1, FAM107B, C4orf33, GDF9, DAP3
